Organism: Homo sapiens
Source: Enrichr library BioPlex 2017
Set type: proteins that physically interact with the named protein or belong to its complex
Resource: http://bioplex.hms.harvard.edu/

Genes (18):
- WNT7A (Wnt family member 7A)
- ZFP41 (ZFP41 zinc finger protein)
- TAFA3 (TAFA chemokine like family member 3)
- ZNF517 (zinc finger protein 517)
- PLA2G10 (phospholipase A2 group X)
- CCDC89 (coiled-coil domain containing 89)
- PLSCR4 (phospholipid scramblase 4)
- PTPRK (protein tyrosine phosphatase receptor type K)
- TYW3 (tRNA-yW synthesizing protein 3 homolog)
- COLQ (collagen like tail subunit of asymmetric acetylcholinesterase)
- OCLN (occludin)
- PAK5 (p21 (RAC1) activated kinase 5)
- IRF9 (interferon regulatory factor 9)
- NELL1 (neural EGFL like 1)
- LGALS9 (galectin 9)
- AGRP (agouti related neuropeptide)
- EFEMP1 (EGF-like fibulin extracellular matrix protein 1)
- DEFA1 (defensin alpha 1)

Set: FBLN1
